Organism: Homo sapiens
Source: Harmonizome dataset ENCODE Transcription Factor Binding Site Profiles (part 2 of 2)
Set type: transcription factor binding site profile
Association: gene-transcription factor binding site profile associations by binding of transcription factor near transcription start site of gene in cell line
Measurement: transcription factor DNA-binding by ChIP-seq

Genes, continued:
KIF23, WDR53, PLAA, NHP2, LRRC49, WDR48, ATPAF2, PGGT1B, RBM4, EXT1, LCORL, FAM91A1, APOC1P1, SELENOI, MIR4520-1, TECPR2, ATXN2L, UBE2T, CIAO1, ESS2, PSMD13, CREBBP, CTCF, SPAG7, CENPBD1P,
ATG4C, MIR658, KLHL18, ZNF169, MAP3K13, VTRNA1-1, ZNF564, CAB39, DLGAP5, ARFGAP1, TOGARAM1, MAX, SLC25A42, CTNND1, CCDC169-SOHLH2, ELK4, SART3, TSPAN31, GLOD4, RASAL2, COQ5, RNU12, DCAF1, MYBL2, NFKBID,
SNORD105, DHRS12, ATP6AP2, E2F5, HES4, CDC5L, PARP2, SYNJ1, BRMS1, CDCA3, G3BP2, TCEAL8, MYH14, PRPF38A, PSEN1, CHM, MIR1470, MIR4322, PRMT9, TXNDC9, RPN1, FN1, NME7, ZDHHC9, HSPA4,
ZNF57, C1D, MRPS18C, TOPBP1, RBBP4, XPO4, CCDC191, RAB5A, H2BC11, GNL2, SUCO, TMEM183BP, SNORA84, PSMD11, TDP1, ZKSCAN1, GTPBP3, ALMS1, PIGU, HABP4, TMEM165, ZFYVE1, SDR39U1, GTF2B, MIR4781,
R3HDM1, ZGRF1, SLC17A5, ACD, C22orf23, NOP2, AHSA1, DCTN4, NUCKS1, TMEM127, NUDT15, H2BC13, MED27, RNF20, UNK, NCBP1, TRMT44, RPS6, NAMPT, HNRNPA0, DDX59, CPD, SRP19, SESN1, ALG10B,
SASS6, H2BC7, GSTCD, LENG8, KLHDC10, GATC, KMT5B, CCNP, LRRC57, GNG7, UBALD1, IPMK, ALG10, NIT1, UBN2, WDR62, RBM27, CHKA, UBA6, ATF6, PRRC2C, RPRD2, CHMP3, HADH, TUSC2,
H3C3, MAFF, RBKS, MIR3655, SNORD43, FANCD2, PCBP2, CYB5R4, SNORA78, APOM, H3-3B, TMEM205, MIR3199-1, PRKCSH, ERP29, POLR1H, ZCCHC7, CYB5A, CTIF, MDN1, MRPS33, RPRD1B, WDR3, TMEM120B, PHF8,
CLBA1, PSMB1, BMS1P4, CDS1, SQLE, PHB2, TTBK1, SLC66A2, NUP93, TRMT1L, MCTS2, TPP2, CSNK1G2, SNAPC5, RAB11A, RPUSD2, KATNB1, PPWD1, ATP7B, AZIN1, CHCHD2, ELP5, ZFP91-CNTF, CNOT3, MPND,
SERPINB8, PLK2, EDF1, AFG2B, HMBS, AKTIP, TNRC18, LAMP1, DMAC1, CLCN6, TMEM160, MAGOHB, RAD18, AP4E1, BLM, ZNF460, UTP14A, SPAG4, FLII, USF3, COX18, NIPA2, TYW1, ADAT3, RNF26,
CCDC51, KPNA4, VPS13D, BMS1, CDKAL1, RRP1B, ISCA1, PLIN3, PRDX6, DIAPH1, SNORA70, HMG20A, RIC8B, C2orf69, USP11, TYW2, DHODH, SARAF, TXLNG, LINC00467, USP36, NOL12, CALR, PPARGC1A, MIEN1,
ETFDH, ZNF503, CYP11A1, TYMSOS, ITPKC, MTCH1, SMPD4, PRDX5, SSR3, RNF114, SEM1, BCL2L2-PABPN1, RPL39, PPP1R3F, GUSBP11, LIN37, LOC148413, USP3, ARNT, TIMM21, HNRNPU, BORCS7-ASMT, ENTPD5, GDPGP1, ISY1-RAB43,
TMEM238, CCNT2, GLO1, WDR11, FGL1, DLD, ANKS4B, IQCC, TTC14, TLE1, FUBP3, CEP83, NAT14, ZNF324, GOLT1B, H1-2, PEF1, POLE3, DNAJA1, LAP3, BIRC2, CACYBP, UQCC6, XPNPEP3, NFKB2,
SLC35A5, MAPK1IP1L, AMN1, C1orf35, DCP1A, MSI2, SPEN, NDUFA1, ABCB8, MIR22HG, ANKRD24, CHFR, CENPI, APEX2, ACBD5, UBE2C, MPV17, ZFYVE26, PCM1, TMEM175, CHUK, ALG11, TMEM203, SNRPB2, LRRC24,
ZNF451, HAUS2, GTF2E1, P4HB, BRF2, ARF4, FBXW2, NR1H2, PDE7A, XPO7, ARV1, KLHL21, WDR36, IMPDH2, RAB2A, LOC100128398, TMEM51-AS1, RPS19BP1, MALAT1, CD55, GPR108, DDX41, UQCRFS1, ZNF672, RPL31,
ZNF547, HDAC8, MPHOSPH8, SRSF3, NEDD1, SPOUT1, MRPL47, NPRL2, LCMT2, MR1, NOAZFP, CLUHP3, MRPS15, MIR132, MRPL49, YBX1, C2CD3, CFAP20, NOLC1, MDP1, TECPR1, MORF4L1, SHARPIN, MIR3124, RAE1,
C11orf24, ZKSCAN2, UBE2N, SLC25A19, CCDC59, PIK3R4, LONP1, PPM1K, EIF2S3, KLF9, ACTR1A, CCT4, SIRT6, IZUMO1, SNORD35B, PCNX3, GUCD1, SNU13, RPLP0, MIR663A, FAF1, TCF7L2, ZBTB5, TMEM245, LOC100287015,
ZFP30, EMC4, SNX16, BCL10, AP5Z1, NDUFAB1, TEDC1, BRAF, LOC100506083, THAP7-AS1, OTUB2, RAB2B, UHRF1, RPS26, HK2, APOC2, BRWD1-AS1, MIR4521, TACC3, RAD51C, LRP6, LINC00235, TUFM, PEX1, TSEN34,
MIEF2, CALCOCO1, LRIF1, ELOVL7, DNAJB4, CCSER2, RAD51, QTRT2, SNAPC1, CCDC47, NCAPH, ZNF443, ELP4, ERI3, H2BC21, NDUFA2, ALDH6A1, H2AC21, MRPL37, PLEKHA3, ARF1, FKBP2, LRRC47, SLC20A1, JPT2,
BABAM1, USP14, C4orf33, IFT52, NUBPL, R3HCC1L, SDE2, ST20, BEX3, SLC35B4, HPS4, PTPN11, C22orf39, ASB13, POT1, RNF19A, MRPS17, PAAF1, ZNF503-AS2, SIN3B, CEP131, MIR4258, LOC644961, CHEK2, MINDY1,
CENPW, ZBTB43, RANGAP1, CPSF7, WTAP, A1CF, SNORA16A, KIF1B, GTSE1-DT, ZNF837, DUSP1, GNB1, QRICH1, CCNA2, C1orf174, DPH2, ZNHIT3, SLC35H1, UBR2, THOC6, NAPA, UBA52, AIRIM, CFDP1, PNKD,
SBDSP1, MEIS1, LYSMD3, ARAF, FEN1, GTF2IRD2, GTF2H3, DDX5, CCDC7, RNASEH2C, PPP1R12B, GDF9, ZNF581, SETX, ODC1, ZNF529, AK2, MPZL3, LMBRD1, HAX1, KRT8, CHRAC1, MIR1539, FLJ21408, ALOXE3,
IFRD2, ZNF184, SWI5, SH3BP5L, CDK19, COX8A, SIAH2, MIMS1, ERF, DLX6, SLC30A6, PC, HMGA1, MIR3652, INO80, ERCC2, DNAJB2, TPX2, NR4A2, MAPK6, NME1-NME2, CNPY2, TPRKB, ZPR1, TNFAIP8,
SF3A3, POC1B, FANCF, OXSR1, KLC1, LSM12, YJU2B, LRRC14, CISD2, CTDP1, ASB9, NUP133, SDAD1, UBE2F, DOT1L, GNB2, DNAJC9, PIM3, CRKL, H3C4, WNK1, SNORD77, ISOC2, NMNAT1, SYF2,
PWP2, ATG13, E2F2, KBTBD6, VAMP3, GLB1L, MTMR12, TSR3, FZR1, FBXO8, SNORD104, UTP11, MIDN, HSF2BP, GTPBP8, CNIH4, TBC1D22A, ILF2, TICRR, EEF1D, ZNF189, MIR3913-2, KLHL28, TMEM134, HYOU1,
BNIP1, TCERG1, NOM1, TXNDC11, ACOT9, SDF2, RPL36AL, ATR, REXO4, AIMP2, ESR2, RALBP1, CHMP1B, RPL3, MYH10, XAB2, STX4, E4F1, TOMM6, USP1, HNRNPUL2, ARHGAP19-SLIT1, MIR4505, RPL9, RNF11,
RMI1, C8orf82, DPAGT1, CYP51A1, SEC31A, MIMT1, C8orf44-SGK3, EPHA2, SUSD6, CLN5, MTOR, LMBR1, ZC3H15, SNHG8, GANAB, CDK5RAP3, RRP8, ZNF565, USP2, SNRPD3, MXD3, ASCC3, CLCN3, BRCA2, DCAF4,
LPXN, PPP1R35, AEBP2, CCDC28A, HMGXB3, DNAJC24, GTF3C1, MRPL46, ZC3H6, CRLS1, RANBP2, PDCD6, SLC19A2, KCNAB2, MTFR2, ZNF487, SCYL3, SAMD4B, TEAD1, FBXO4, BLOC1S5, SEC24B-AS1, ZFAND5, POLR2A, APMAP,
ID2, NUP88, WASHC3, ID1, DFFA, RDH11, PCK1, SMIM26, BRD8, RPA2, MSANTD4, THAP2, NIF3L1, TOM1, DNAJB3P, ISG20L2, PHF13, BECN1, MED19, RCOR1, FRAT1, MRTFA, RAB30, MRPL40, KPNA3,
H2AC17, PRMT1, PSMG3, SGF29, MAP2K6, TMEM59, LEMD3, PSME4, SPCS2, CERT1, CCNI, OSBPL2, PSMD7, AP3M2, SKAP2, RABL3, SUB1, CLINT1, ZNF568, TMA7, HDAC5, TXN2, POLR1D, MZT2B, RFWD3,
DDX49, SPOP, HSPBP1, PNRC1, NPC1, ALG13, COPB1, YPEL5, MIR3193, TBC1D15, TMEM39A, UBP1, GATB, RSBN1L, ABHD2, MIIP, H2AX, FNDC3B, ZNF682, TAB3, MIR423, TPRG1L, NXF1, OSBP, HROB,
C3orf18, RNF4, DRG2, LATS2, HCCS, TTK, HNRNPA1P10, HSPH1, NBEAL1, ABCA11P, LRTOMT, EEF1B2, WDR74, MAP4K1, TIMM22, PDIA6, RGS5, CNTROB, PGAP2, SIDT2, ELOVL5, RBM42, LYSMD1, FBXO22, TRMT61B,
MAOA, AP3S1, PDK1, BTN3A3, ITFG2, ZDHHC5, SNORA17A, MIR4716, SCAMP2, GTPBP1, LSM4, GET4, APLP2, MON1B, CAPN10, PANK3, APOLD1, MIR4479, CDCA5, NDUFB5, GNAI3, SNORA44, HEXIM1, TPP1, LLGL1,
DDX28, NOP14-AS1, PIP4K2A, MAPDA, PRKACB, SNORA17B, PIN1, SNAPIN, FIZ1, API5, DCAF7, GNPTG, FBXL19-AS1, TMEM101, PATL1, CDCA4, STT3A, CANX, ALYREF, MARCHF5, PMF1-BGLAP, LAMTOR3, SLC36A4, CPE, BRAP,
MANF, SOX9, TOX4, GTPBP10, WDR26, EPCIP-AS1, DXO, ZNF627, PLPP5, N4BP2L2, FTH1, RELT, GNA11, DPP9, ZFY, CEP78, EIF6, PLRG1, HMGCS1, MASTL, EIF3B, ZNF684, TM7SF3, BTG3, HDAC4,
CCPG1, OSBPL11, PHF20, FHIT, CNOT1, AP2A1, IST1, MIR4784, ARL6IP1, SLC25A28, ICMT, FOXA3, USP5, NAF1, KDM1A, OTX1, TMF1, ZNF416, AHI1-DT, TMEM256, DDX21, COG5, NELFA, C11orf71, PUF60,
PER1, ZFYVE19, DDX31, H4C16, IMP3, RNF168, RIPOR3, SEC24B, NUP42, STAMBP, HNRNPC, HGS, HMGB1, GYS1, EDEM3, USPL1, TMEM198B, GOLPH3L, MRPL51, LMO4, SPACA5, ZNF143, CDK11A, FBXO38, METTL14,
C10orf67, ING4, CDC45, PPIL3, N4BP2L1, PTOV1, JMJD6, PHOSPHO2, DNAJC14, SLC9B1, FIGNL1, TMEM258, MCM4, RFT1, TOP3A, DERL1, COX16, ARFIP2, MAD2L1BP, MIR3687-1, POLR1E, COLGALT1, HPS5, ZNF37BP, ZNF670-ZNF695,
PI4KA, KLF6, ZCCHC17, NSMF, ZNF256, NEMP1, ZBTB14, NOL10, ARMH3, BAZ1B, RPGRIP1L, HERPUD2, XRN1, RNASEH2B, GALNT11, DYNLT2, ATP5MK, H2BC4, CAGE1, NME6, CCDC15, AMD1, ATP5MJ, MRPL2, SEPTIN7,
SPATA2, ATAD3A, IFT46, IQGAP3, GRAMD1A, AKT1S1, ZNF268, VEZT, HSPA9, HSP90AB1, MTHFR, RNU11, PCDH10, SLC39A13, NOL8, TMEM115, HEATR1, SULT1C4, TSLIG1, RBM8A, VIRMA, LOC100506469, SHCBP1, MRPS21, RADX,
CHMP4B, SNF8, AK8, VMA12, THADA, TUBB2A, EIF5, MUL1, GUF1, ZFYVE28, ZNF138, MAGOH, EARS2, NRARP, PLEKHA8, AP1G1, XRCC4, NOC4L, HSD11B1L, TEKT1, RPP40, ZNHIT2, MIR3917, BDNF-AS, ELP3,
TMED2, NKIRAS1, STX5, SLC31A1, SOCS7, PFDN1, DYNC1H1, TBCEL, CCP110, AKIRIN2, MMGT1, FAM131A, CEP85, MIS12, C8orf33, HSPE1-MOB4, PHF7, DHX33, ZNF384, SOCS4, ELL, ANAPC10, DENND5B, MCAT, HMGN1,
KIF15, CD248, DUSP8, HDGFL2, DDX39A, GPR137, MIR21, ACOX3, NAIF1, MTRF1L, FAM76B, JOSD2, ZBTB35, MAP2K1, BTN3A2, ISCU, TRIM52, PHF1, OS9, EXO1, ZFYVE21, INPP5A, H2BC17, TOR2A, MRPL12,
MIR2110, PEX12, OTUD5, GUSBP5, MARCHF3, TIGD6, DPM1, KPNB1, RNF113A, KLHDC4, CEP57, BPGM, DDX42, DNAJC17, MED16, MRPL58, NSRP1, RRM1, DQX1, SNORD57, PHF12, GHITM, PEAK1, DNAAF19, ZC3H3,
TMX2-CTNND1, BCL2L13, MCTS1, ARMCX6, DYNLT3, DDX25, RAB40B, MTF1, GDE1, CLPX, NDUFB2, TMEM116, COPS3, DNAJC30, ZNF546, NDUFV1, APOC1, CENPL, EFCAB10, AHCYL1, KIF7, BIN3, MED7, SEH1L, UMPS,
AGGF1, PPP3R1, PWP1, GLYCTK, ING2, ZNF419, OGDHL, TRIP13, H1-4, ZNF121, MIR3199-2, EMD, TUBGCP6, DRAP1, MIR4449, RAB8B, DTYMK, ASF1B, DNAI3, ZNF549, MIR636, LDAH, LOC286059, PWWP2A, COX10,
PSMB6, ZNF527, DPP3, STK16, PHF5A, RBM7, HDAC6, ARB2A, PSTK, ALOX15P1, INVS, TTF1, PRSS27, SELENOK, GEMIN8, POLR2K, SLC30A1, PAK1IP1, NRAS, GEMIN6, RPL4, IRS2, MRPL20, FKBP7, HPD,
ZNF706, EPOP, GNA12, CDC42EP4, MAGT1, BLZF1, COQ10B, PARP11, IRF2BPL, LNPK, CMC2, BABAM2, KLLN, TSC22D2, HINT3, YTHDF3, RAB28, ZCCHC14, HPS6, RNPS1, FSCN1, GCAT, TMEM11, LMF2, SNORD68,
KXD1, S100A13, MFSD11, THAP8, KCNQ1OT1, VIPAS39, C12orf43, SLC33A1, DCAF13, FBXW9, RALGAPA2, SS18L2, RWDD4, CEP57L1, OSTM1, SLC38A10, ZFP91, THUMPD3, PDHA1, PPAT, SRBD1, EPB41, DNTTIP2, MMAB, RPL15,
SMC4, EIF4A1, CPSF6, TSC2, RPS28, ZNF850, PNRC2, CNEP1R1, PDXP, CCDC32, DARS2, TOB2, SNORD18A, METTL3, TMEM42, FERRY3, TP53INP2, FBXL9P, ADPRS, SNX1, RFX1, MBOAT7, NRDC, RPL14, TSLIG3B,
TNFRSF10B, U2SURP, HEMK1, ARL13B, TTC21A, STARD7, COPS8, SF1, KCTD5, REV3L, SPAST, GON7, TTLL11, PDE8A, VCPKMT, SLC2A8, ABHD18, ANKRD37, USP19, CDIPT, RCCD1, CRTC2, EIF4A3, ZNF335, SLC25A6,
HMGCR, PIGG, PPP2R2A, HDLBP, UBFD1, DNAJC27, PTBP1, CENPP, DRC9, SNORA14B, MTG2, RFC4, FKBP15, AARS2, MIR4434, CCDC163, CFAP97D1, CKS1B, KIF18A, TOMM5, HAS2-AS1, FAM174A, ZNF446, ATG7, TMEM150A,
B9D2, CNOT11, GM2A, MRPL50, HSPA14, RNF38, SUPV3L1, SMU1, RFC1, MIR9-1, GPBP1, RAB21, ANKRD42, STX18, RBM14-RBM4, CENPN, CDADC1, TRIB1, TRIAP1, BBS12, DDX19A, AQR, COA4, ZNF181, KAT6B,
PHF10, ZNF562, COQ9, MTIF3, TMEM126A, LOC100506713, VPS37B, MMACHC, PCID2, PNN, SORT1, ATP6V0A1, SKIC8, TSNAX, TMEM259, SNORD59A, MIR4530, MOCS3, DENND6B, SSU72, SP1, ETV3, MEX3C, CETN4P, SETD1A,
ZNF598, ARSD, ZNF614, BTBD7, RALGAPB, RIOK1, NUDT2, CXorf38, PIGA, DBP, XRCC3, KRT18, PIGT, MINDY4, PCNX4, GABPB1-IT1, SCAMP4, ADAT1, INTS6, MIR3143, MED6, WDR81, LARP7, ST20-AS1, HIVEP2,
MAP3K3, SMNDC1, FAM149B1, DCAF11, ZNF839, CALM2, TIGAR, DMXL1, MSH4, MYBPC2, OSGEPL1, TRAPPC2B, ARMC5, SIK3, NDUFV3, NR4A3, COA5, NUP98, EIF1AD, ZNF222, CASC3, ERC1, ZNF749, ZNF146, EIPR1,
ARL1, CD2AP, MIR4754, TOR1B, XPNPEP1, CAMKMT, PCOTH, SLC25A37, TRAPPC3, PSMD9, GART, PDZD7, RLIM, OTUD4, SLC30A5, TYSND1, LSM10, SLC25A36, MORF4L2, HNRNPF, TSSK6, DGUOK, NSMCE2, SERP1, ZNF747,
HARBI1, POLR1F, FAU, ABT1, PET100, ZNF77, EXOC6B, ZC3H4, ZNF331, MIR4741, FANCA, XRN2, ZSWIM6, GUK1, ZNF500, SCML1, ZNF432, PPP4C, SIK2, MITD1, MANBAL, TMEM87A, GLRX5, DDX50, ZNF304,
AP3D1, SCARNA16, RAD51AP1, PPP1R15B, TAF11, DIP2C-AS1, ZNF782, AARS1, LINC00526, RANBP6, AREL1, C11orf65, GTF3C2, USP16, TWF1, PTP4A2, GLA, VPS26C, DNM2, DNAJA2, RBM48, PXMP4, BRWD1, DOCK4, SLC10A3,
MCRS1, PPIL4, POP4, CIB1, REL, ATF1, GRWD1, SUFU, DSTYK, RNU4ATAC, ACTR3B, MPI, KLC4, APH1A, RBX1, SH3GL1, UBE2V1, RPS5, CAMLG, TMEM91, SMCR8, SENP3, CLTB, C1orf74, PDCD11,
CNOT2, SEC24D, OSBPL8, DYNC2I2, RPL21P28, SPRED2, XPO1, SCRT1, MBNL2, PABIR3, G3BP1, NAA40, C9orf72, LRCH4, DHFR2, ZNF687, WDR25, MICOS13, MVB12A, QSER1, RFX5, WBP1L, YBX3, CEP89, OTUD1,
CASP9, EIF3H, NKRF, EAPP, MRPL55, LIN52, SNHG20, PNO1, LOC100272217, COMMD10, BRCA1, WAPL, RTTN, CCDC18, DLX2, NDUFAF7, PEX10, NUP35, ERH, ZNF420, MVK, MIS18BP1, PRCC, TDG, RHBDD1,
MAML1, PEG3, MDM4, TMEM208, HNRNPR, KDM6A, KDELR2, TMEM198, CSTF1, DESI1, ZNF284, METTL9, ADO, GOLGA1, CTH, FOS, YTHDC1, ATOSA, FAM76A, SLC25A33, ZNF555, BTAF1, SUGT1P1, GPN1, MARK3,
TRMT2A, BCL6, RECQL4, SLC9A1, CIDECP1, SUN1, ZNF551, TLE4, USP31, C11orf68, RAB8A, TBC1D23, PKIB, SGO1, SMAD3, LOC100270804, BANF1, RAB4A, TIPIN, MCM3, QRSL1, CD320, RRP1, MAF1, DNAJC27-AS1,
TP53, GGCX, SUGT1, PILRB, ACAP3, PRMT2IP, SREBF1, MZF1, NUP160, JOSD1, CLPTM1L, HAPSTR1, CCDC159, QPCTL, FAM174C, SNHG9, SLC38A6, FYRD1, ZSCAN20, KLHL7, EHD4, TLE3, TXNL1, NDUFS5, TBX3,
PCLAF, ETF1, GATAD2A, DHX40, TEX14, TMEM147, CAMTA2, PAN2, EPM2AIP1, ORMDL3, C18orf32, UQCRH, COQ6, TMEM51, HCFC1R1, DDX23, MAP3K10, EIF1AX, UFL1, RMDN3, ANAPC11, SNHG29, FDPS, CA5BP1, VPS4B,
ZNF561, SEC24A, LOC100128164, FUNDC2, GCH1, EIF2AK3, NEAT1, MIR3184, NUFIP2, COL4A5, EP400P1, ODF2, MAPRE1, TMEM248, PNPLA4, SSBP1, MCL1, PPP2R5B, ATP6V1G2, DDX20, MRPS10, C22orf46P, AGFG2, KAT7, RMRP,
FLJ30679, PTRH1, GCHFR, STK11, VPS33B, PTPDC1, TUT7, PAK1, CCDC186, MRRF, RTF2, SNORA21, DCTN3, PARN, ZNF23, HJURP, POGZ, ZDHHC7, PSMB3, SNRPG, ENTPD3-AS1, NDUFAF3, ENDOG, SMIM19, RBMXL1,
HOXC10, HAUS5, PPIG, ARIH2, MIR663B, PDCD4, RPL12, ERP44, KATNIP, SRRM1, HLA-L, SYVN1, POLDIP2, TCF25, H2AC8, PUS10, DMAC2, MRPS22, IFT38, SNIP1, SUV39H2, CEP70, KAT5, DNTTIP1, BANP,
VPS45, TM9SF4, PPM1B, ADAMTS6, GPR153, SRRD, MMUT, ERGIC1, SELENOS, ZNF277, PITPNB, SEC62, CCN1, HAUS7, MAN2C1, FBXO34, KLHL12, NOP10, SLC19A1, SF3B4, CLK1, MIDEAS, FAF2, LIN7C, NOP53,
THAP6, SCAF1, AP2B1, ATG2B, LZIC, PRORP, ZCCHC9, AAMP, ABCG8, GANC, BEX1, CXCL2, SNORD60, TRMO, CUL4A, BCAP29, NHLRC1, STAG3L4, NBN, TBC1D22B, NPM3, STAT3, FAM135A, PER2, KIF11,
MYSM1, MTTP, TRIM5, LOC645513, ZBED8L, N4BP1, PLEKHB1, CEP152, LENG9, LOC646626, SRSF1, PIGH, SLU7, RIMOC1, MYO1E, RECQL, BAG5, PSMB7, MIR4453, LOC100129917, PPP4R3A, PSPH, NFIA, ZCCHC2, TMEM9B,
ATP5ME, LYRM1, COX7B, SLC71A1, ZNF778, UBE2B, H2AC7, SDHAF2, SLC10A7, TENT4B, SERINC3, CDC20B, TIMM44, RPS7, ARF5, ZSCAN32, CCDC90B, EVI5L, ELOC, SAV1, ACO2, KYAT3, LOC100506844, WDR90, HSP90B1,
RNF187, TXLNGY, ISY1, LRRC40, FHIP1B, ZNF511, SHC1, H2BC5, TBL1X, BTN2A2, ZNF410, CRELD1, TOP2A, SIK1, KICS2, FKBPL, DDX19B, YEATS4, IMMP1L, H2BC8, XRCC6, CLASP2, IFT172, ZFAT, METTL17,
C9orf78, TARS2, TAPT1, VPS53, RNF41, PRUNE1, SFXN3, ATP5F1D, TYMS, UNC50, THAP7, MFSD8, UCHL5, RAB7A, AP5S1, RNASEH2A, IWS1, CEP350, PAQR3, AHR, MCM6, ZBTB4, BLTP2, HBP1, SHF,
RAD17, MRPL18, SNAPC3, CHPF, SUPT7L, MIR425, PIP4P1, MKKS, DNAH6, FMNL2, EPM2A, MIR1282, CD74, WARS1, TCIM, STEEP1, CCDC174, ZNF490, TFPT, SAMM50, CNDP2, WHRN, SPMAP1, SMCHD1, PUSL1,
NFE2L1, DDX51, MIR1908, NDUFV2, CMIP, AGPAT1, TRMT10A, ZNF429, COPS2, VTI1A, SRF, TBP, COPZ1, ALS2, ZNF436, HIPK1, PABIR1, APTX, COQ2, RBM6, AKAP8L, TOMM20, HSDL2, HLA-E, HNRNPA1,
NDC1, RPS14, TIPRL, LMAN2, ORC5, TYK2, ZNF689, L3MBTL2, WFDC3, COPE, YWHAZ, NASP, LDHA, MZT2A, DYRK1A, PAH, PIKFYVE, ZNF628, KDM5A, TSPYL1, METTL25, PMS2P1, ATG16L1, CDC14B, MRPS30,
DERL2, H2AC13, ATP10D, ZCCHC8, ADAM9, ROCK1P1, RNF166, CRADD, SH2B1, CCNG1, TAF8, MTR, TTLL5, DHRS2, PHACTR4, CYB5R3, SLC35A2, LOC100507217, PPP1R37, UBE2Q1, PLEKHH3, UNC13A, SNRPD1, SLC45A4, MKS1,
ATP6V0C, ADAMTS17, RRP12, UBC, SRSF2, ZNF688, BACC1, FDXACB1, MIR212, OCIAD1, RPAIN, NANS, LIPT1, LYRM7, CDK13, PRP4K, DLEU2, TUT1, BET1L, CLSTN3, PSME3, ECH1, GPATCH2L, FBXL17, HELQ,
BRD9, UBR7, FMO4, PHF6, HMMR, EXTL2, UBE2D2, SINHCAF, ZNF274, H2AC12, CFAP263, POLR2B, TYW1B, AFTPH, DNAJC11, UBE2J1, CDKN3, TTC41P, TCTN3, SPHK2, HTATSF1, PDE6D, SRRM2, TOP1, NRBF2,
SEC22A, CWC15, IFNGR1, SUPT6H, FCSK, RAB34, TAF2, DUS4L, CCDC13, ZNF543, POLD2, CNOT10, SPACA9, ACAD9, MIR3913-1, NDEL1, PRKN, ERCC5, SERF2-C15ORF63, CPEB3, ATP9B, PACRGL

Set: CREB1_HepG2_hg19_2
